Organism: Homo sapiens
Source: Enrichr library DepMap WG CRISPR Screens Sanger CellLines 2019
Set type: genes whose CRISPR knockout reduces the fitness of a cancer cell line
Resource: https://depmap.org/

Genes (681):
AARS2, AASDHPPT, ABRAXAS2, ACIN1, ACTB, ACTR1A, ACTR3C, ACTR8, ADPRM, AGAP5, AGAP7P, AHCY, AIRIM, AK2, ALG10, ALG10B, AMBRA1, ANKRD36, ANKRD49, ANKRD7, AP1S2, API5, APOBEC4, APPBP2, ARFRP1,
ARHGAP11B, ARHGAP26, ARID2, ARMCX6, ARPC2, ATG3, ATG9A, ATP5MGL, ATP5PB, ATP5PD, AUP1, AZIN1, B4GALT7, BAG4, BAP1, BARD1, BBS5, BDP1, BIRC6, BLTP1, BMI1, BNIP3, BOLA3, BRAT1, BRD8,
BRPF1, BSPH1, BTAF1, C12orf75, C1D, C2orf15, C4orf51, C5orf15, C9orf78, CALM2, CAPZA2, CBLL1, CCAR1, CCDC106, CCDC12, CCDC144A, CCDC7, CCDC82, CCDC86, CCNB1, CCNL1, CCNT2, CCSER1, CD4, CD46,
CD48, CD86, CDCA5, CDIN1, CDIPT, CDK12, CDK4, CENPP, CENPQ, CENPT, CEP192, CEP85, CETN3, CFAP20, CFAP36, CFAP96, CFAP97D1, CFL1, CHAMP1, CHCHD3, CHD4, CHMP5, CHORDC1, CIT, CKS2,
CLASRP, CMTR1, CNOT1, COG1, COG3, COG7, COG8, COMMD6, COPS3, COX4I1, CRBN, CSNK2A1, CSTF1, CTC1, CTDNEP1, CTU1, CWF19L2, CWH43, CYCS, CYP2C18, DAND5, DAP, DAZAP1, DCAF15, DCLRE1A,
DCLRE1B, DDX1, DDX39A, DEF8, DEFA4, DEFB103B, DEFB107B, DEFB4A, DHPS, DHX30, DIAPH3, DIDO1, DIS3, DMXL1, DNAAF10, DNAJC11, DNAJC19, DNAJC7, DNM1L, DNMT1, DOHH, DPM1, DPM2, DPM3, DPPA3,
DSCC1, DSTN, DYDC1, EAPP, EEF1E1, EEF1G, EEF2KMT, EFCAB14, EIF2A, ELF2, ELMOD2, ELOF1, ELP5, ESCO2, EXOC1, EXOC2, EXOC8, EXT1, EXT2, FAAP24, FAM133B, FAM204A, FAM50A, FANCI, FAR2,
FARS2, FASTKD2, FBXO25, FCER1A, FDPS, FDXR, FECH, FEN1, FEZF1, FGFR2, FGG, FKBPL, FLII, FMC1-LUC7L2, FNBP4, FNTB, FOXA1, FRA10AC1, FTH1, FXN, G3BP1, GABARAP, GAGE12H, GAPDH, GCLC,
GEN1, GET1, GFER, GFM1, GFPT1, GLMN, GLRX3, GNB1L, GNG11, GOLT1B, GPAA1, GPATCH8, GPX4, GSK3B, GTF2H2, GTF2H3, GTF2H4, GTF2I, GTF3C3, GTF3C4, GTF3C5, GYPE, H2AB1, H2BC21, H2BC26,
H2BC5, HAPLN2, HEATR3, HEPN1, HEXIM1, HGS, HIBCH, HIGD2A, HMGB3, HMGN1, HMGN5, HMHB1, HNRNPA1, HNRNPF, HNRNPM, HPF1, HSBP1, HSCB, HUS1, HUWE1, HYOU1, IER3IP1, IFNA21, IL18, IL9R,
IMPDH1, INTS10, INTS12, INTS14, INTS15, INTS5, ISCA1, IST1, ISY1-RAB43, ISYNA1, JMJD6, KANSL1, KAT6B, KCTD9, KDM8, KIAA0825, KIF14, KNTC1, KPNA4, KRAS, KTI12, LAGE3, LAMTOR2, LARP1, LARP7,
LCN2, LDB1, LEMD2, LETM2, LGALS9, LGALS9C, LGSN, LIAS, LIG4, LOC729020, LRPPRC, LRRC1, LRRC37A3, LSM10, LUZP6, LYRM2, LYRM7, MAEA, MANF, MARS2, MATR3, MBD2, MCL1, MCPH1, MED19,
METTL17, METTL23, METTL3, MGAT1, MICOS10, MKLN1, MMP10, MMS19, MNAT1, MPDU1, MPI, MRE11, MRPL10, MRPL11, MRPL13, MRPL16, MRPL17, MRPL20, MRPL23, MRPL28, MRPL37, MRPL38, MRPL39, MRPL4, MRPL41,
MRPL43, MRPL44, MRPL45, MRPL46, MRPL47, MRPL48, MRPL53, MRPL57, MRPS11, MRPS12, MRPS16, MRPS17, MRPS18A, MRPS18C, MRPS2, MRPS23, MRPS25, MRPS26, MRPS27, MRPS28, MRPS33, MRPS35, MRPS5, MRPS6, MRPS7,
MRPS9, MRS2, MTA3, MTFMT, MTG2, MTPAP, MTX2, MUC20, MUL1, MVD, NAA16, NAALAD2, NAE1, NAF1, NAMPT, NARS2, NDOR1, NDUFAB1, NDUFV2, NELFE, NFYA, NGRN, NHLRC2, NIPAL2, NKAPD1,
NMI, NOC4L, NOLC1, NOP53, NSMCE1, NSMCE3, NSMCE4A, NUDT12, NUMA1, NXF2, NXT1, OCIAD1, ODR4, OIP5, ORC2, ORC5, OSBP, PA2G4, PAF1, PAIP1, PALS1, PARP3, PARS2, PAXBP1, PCGF1,
PCNP, PDCD6IP, PDHA1, PDS5B, PFDN1, PGAM1, PGAP2, PGK1, PGS1, PHF8, PHGR1, PI4KA, PIGA, PIGB, PIGC, PIGH, PIGK, PIGL, PIGP, PIGW, PIGY, PIK3C3, PIK3CA, PIK3R4, PITRM1,
PLA2G10, PLEKHG4, PMM2, PNISR, POLR1G, POLR3D, POLRMT, POM121, POT1, POTED, POTEE, POTEG, POU5F1, PPCS, PPIE, PPIL1, PPP1R15B, PPP2R3C, PPP4R2, PRAC1, PRCC, PRDX3, PRKRA, PRKRIP1, PRP4K,
PRPF39, PRR30, PSMD8, PSMF1, PSTK, PTAR1, PTBP1, PTGES3, PTGES3L-AARSD1, PUM2, PYURF, RAB10, RAB18, RAB1A, RAB1B, RAB28, RAD51AP1, RAD51D, RAD9A, RANBP1, RARS2, RB1CC1, RBM28, RBM48, RCN2,
RDM1, RETREG1, RFK, RFPL4A, RFPL4AL1, RGS20, RHEBL1, RIC1, RMI1, RNASEK, RNF144B, RNF168, RNF24, RNF8, RPIA, RPL10, RPL22L1, RPN1, RPRD1B, RTCB, RTEL1, RTRAF, S100A7A, SARNP, SARS2,
SASS6, SCGB1C1, SCNM1, SEPHS2, SEPSECS, SFSWAP, SHLD2, SHQ1, SKP2, SLC16A1, SLC25A26, SLC25A38, SLC2A1, SLC33A1, SLC35B2, SLC35E1, SLC4A7, SLC7A1, SLC7A5, SLIRP, SLIRP-OT1, SMS, SNAP23, SNRNP48, SNRPA,
SPATA31A3, SPATA4, SPIN3, SPMIP10, SPPL3, SPRR1B, SPRYD4, SREK1IP1, SRF, SRP14, SRP72, SRPRB, SRSF5, SRSF6, SSX1, STAM, STEEP1, STIMATE, STK3, STN1, STX7, SUGT1, SUMO1, SUMO2, SUPT4H1,
SUV39H2, SUZ12, SVBP, SYNCRIP, SYT4, TAF1D, TAF2, TAF4B, TAMM41, TARS2, TAS2R46, TAS2R50, TBC1D20, TBCC, TBCE, TBK1, TBX3, TCEAL7, TCERG1, TEFM, TELO2, TFB2M, THAP12, THG1L, THOC6,
TIMM22, TIMM23, TINAG, TLK2, TM9SF3, TMEM134, TMEM230, TMSB4X, TMSB4Y, TMTC3, TMX2, TOMM20, TOMM7, TOR1AIP2, TPRKB, TRA2B, TRAIP, TRAPPC13, TRAPPC2L, TRIM48, TRIP12, TRIT1, TRMT10C, TRMT6, TRNAU1AP,
TSEN15, TSPAN31, TTC4, TTF1, TTF2, TUFM, TYW2, UAP1, UBA3, UBA5, UBA6, UBE2G2, UBE2H, UBE2T, UFC1, UFL1, UFSP2, UGDH, UNC50, UQCC2, UQCR10, UQCRH, UROD, USP17L10, USP9X,
UTS2B, UXS1, VARS2, VBP1, VCF2, VCX2, VHL, VPS13D, VPS16, VPS37A, VPS50, VPS52, VTA1, WAC, WARS2, WASL, WBP4, WDR24, WDR46, WDR73, WDR83, WFDC9, WNK1, XPNPEP3, XPO5,
XRCC2, XRCC3, YARS2, YIPF5, YPEL5, YTHDF2, YWHAE, YY1, ZC3H3, ZCRB1, ZFAND5, ZFC3H1, ZFP14, ZMAT5, ZNF124, ZNF143, ZNF302, ZNF486, ZNF559, ZNF587B, ZNF614, ZNF620, ZNF69, ZNF705D, ZNF765,
ZNF83, ZNF91, ZNHIT3, ZNHIT6, ZRANB2, ZSCAN18

Gene list: MFM-223
